Disease: dilated cardiomyopathy 1X
Species: Mus musculus
Database: Alliance of Genome Resources disease annotations
Description: A dilated cardiomyopathy that has material basis in mutation in the FKTN gene on chromosome 9q31.
Identifier: DOID:0110444
Synonyms: CMD1X; dilated cardiomyopathy, with mild or no proximal muscle weakness
Parent terms: is a autosomal recessive disease; is a dilated cardiomyopathy
Evidence codes: IEA electronic annotation

Associated genes (1):
- Fktn (fukutin): implicated via orthology, IEA based on FKTN (Hsa)
